# Fetal Development-L2-Adrenal-SLC26A4 PAEP Positive Cells

Organism: Homo sapiens
Source: Enrichr library Azimuth 2023
Set type: marker genes of a cell type
Resource: https://azimuth.hubmapconsortium.org/

Genes (9):
HSD3B2, RP11-328J2.1, PAEP, ASB4, SMIM10L2A, MAP3K15, LL0XNC01-16G2.1, BPIFB1, IL1A
